Organism: Homo sapiens
Source: ChEA3 tissue library, lymphatic
Content: genes co-expressed with the factor in samples of this tissue

Co-expressed genes (300):
NDST1, PDGFRA, PITPNM3, C2CD2, PCDH17, TIMP3, CD36, ITGA1, INSR, OLFML2A, MAFB, ARHGEF40, OR5BP1P, TMTC1, RTN1, CEBPD, STAB2, SEMA3D, TNS1, CSF3R, OR5G1P, GATA6, ACSL1, IL1R2, SLC11A1,
JDP2, TGFBR3, P3H2, SERPINA5, AIF1L, SLC16A9, CDH4, STAB1, WSCD1, ADAMTS5, CEACAM4, C1QB, PCDH7, CDH11, ADRA1B, AQP9, HYAL2, PTPRB, FCGRT, AFAP1L2, NUP58P1, CD163, DYSF, RAPGEF5, DAAM2,
LRRC25, NAIP, PLXNB2, NKX2-3, CREB5, PEAK1, PLVAP, PTPRH, PTGER4P2, LRP1, SDK1, CSF1R, P2RY6, KLHL2, SLC40A1, ABLIM2, RP11-676B18.2, FRMD3, CXCR1, RAPH1, OR2AJ1, TACC1, PADI2, OR5AO1P, ADRA2C,
RPS12P24, APLNR, FPR1, MESTP1, EIF4A1P1, SH3BP2, SYNE1, SLIT2, MMP8, CXCR2, TPO, WDFY3, SHANK3, MGAM, RP11-807H22.6, GAS7, AP2A2, SCRT2, TCHH, RNFT1P2, NOX5, EFHD1, RGL1, NOS3, ZNF516,
RASL11B, KAZN, ADAMTS2, OLFM4, NR5A1, MTND5P32, MTCYBP23, RP11-648L3.1, RAB11FIP5, HK3, NFASC, WSB1, CAMKK2, RP11-526I8.2, VCAM1, HIPK3, CASKIN2, FBLN5, EPHA8, GPR27, RP11-136F16.2, CTD-3187F8.15, AC008984.7, CDK2AP2P3, NAT8B,
PTGER4P3, PLEKHG5, RP11-1110J8.1, FGF12, TLE2, LAMC3, TBCAP2, PDLIM2, FAM110B, SIPA1L2, CXCL12, RNF150, F8, TNS2, IRAK3, NAMPT, PHC2, OR5G3, CRHBP, OR5BQ1P, TAS2R40, IL34, NAV3, DOCK5, RP11-185O21.1,
SELENOP, LILRB5, OR5AK4P, PROK2, RP1-229K20.8, TNS3, EPHA7, SLC25A37, RP11-925D8.3, RP11-335M9.1, NLRC4, FCGR3B, GAA, P2RY13, VSIR, MEFV, SPIC, DUSP3, SSC5D, MEGF9, TBX2, NTN4, C1QC, RP11-652G5.2, EGLN1,
SLC6A6, MTCO2P5, FIGN, RP11-809H16.3, RP3-400B16.2, GSDMC, GLUL, PRR5L, GCA, AC255361.1, ADGRE2, KLF14, MTAPP2, FAM222A, PDE2A, ROCK2, IGF2R, CCM2L, WDR86, LIPA, TNFAIP2, RBM22P3, HMOX1, PPP2R5A, KCND3,
PRKAR2B, RP11-93M12.1, CITED4, CD302, CPED1, EPPK1, RP11-848G14.5, PADI4, RP11-759A9.2, GRN, SDC3, ARHGAP28, CR1, RP13-52K8.1, RNF149, CCDC68, SLCO2B1, ADRA2B, CHST15, CCNG1P1, SNTG1, KCNJ5, MAPK14, RXRA, NCF2,
MERTK, NOTCH1, ZEB2, TNFRSF10C, RP11-61D1.2, NFAM1, ARHGEF11, GDPD2, SECTM1, SIGLEC9, ITGB4, NACC2, NPY1R, NKX2-5, MAN1C1, PICALM, GAS2L1, LPCAT2, S100A12, RBP7, OIT3, LRMDA, STOX2, RP11-62G11.1, MS4A7,
S100A8, FAM89A, PDK4, MAMDC2, CD163L1, SIGLEC11, ATG16L2, GIPC2, TRIM2, RBMS1P1, RP11-259P15.4, SNTG2, SLCO2A1, DPRXP2, SCUBE1, CYYR1, TNXB, HYAL1, AC004945.1, HGF, KLF9, NFE2, FCHO2, CD5L, CEACAM8,
SLC5A9, MAGI1, ITGA9, TLN1, OPCML, SNED1, SIGLEC1, RP11-313C15.2, TSHZ3, NPY5R, GP1BB, ALPL, DCAF12L1, CRISPLD2, CDK2AP2P2, CNKSR3, DAB2IP, ITGA8, CLIC2, AP5B1, RNF144A, SAT1, TMED10P2, LMTK1, ANKDD1A

Transcription factor: ETS2 (ETS proto-oncogene 2, transcription factor)
